sulfide quinone oxidoreductase deficiency
Homo sapiens, GenCC gene-disease validity submissions

Identifier: MONDO:0030982

Genes (1):
- SQOR (sulfide quinone oxidoreductase): strong (autosomal recessive, Labcorp Genetics (formerly Invitae)) PMID:32160317; moderate (autosomal recessive, PanelApp Australia) PMID:32160317
